Organism: Xenopus tropicalis
Source: Alliance of Genome Resources disease annotations
Evidence codes: IEA electronic annotation

Associated genes (72):
- actr3 (ARP3 actin-related protein 3 homolog): marker via orthology, IEA based on ACTR3 (Hsa)
- adgrb1 (adhesion G protein-coupled receptor B1): marker via orthology, IEA based on ADGRB1 (Hsa)
- adgrl4 (adhesion G protein-coupled receptor L4): marker via orthology, IEA based on ADGRL4 (Hsa), Adgrl4 (Rno)
- arrb2 (arrestin beta 2): implicated via orthology, IEA based on ARRB2 (Hsa)
- aspm (abnormal spindle microtubule assembly): marker via orthology, IEA based on ASPM (Hsa)
- atrx (ATRX chromatin remodeler): marker via orthology, IEA based on ATRX (Hsa)
- bag3 (BAG cochaperone 3): implicated via orthology, IEA based on Bag3 (Rno)
- becn1 (beclin 1, autophagy related): marker via orthology, IEA based on BECN1 (Hsa)
- bpi (bactericidal permeability increasing protein (provisional)): marker via orthology, IEA based on Lbp (Rno)
- bpi5 (bactericidal permeability increasing protein 5): marker via orthology, IEA based on Lbp (Rno)
- bpil (bactericidal permeability increasing protein like): marker via orthology, IEA based on Lbp (Rno); IEA based on LBP (Hsa)
- brd7 (bromodomain containing 7): marker via orthology, IEA based on BRD7 (Hsa)
- cbx6 (chromobox 6): marker via orthology, IEA based on CBX6 (Hsa)
- cbx7 (chromobox 7): marker via orthology, IEA based on CBX7 (Hsa)
- cbx8 (chromobox 8): marker via orthology, IEA based on CBX8 (Hsa)
- cdk4 (cyclin-dependent kinase 4): implicated via orthology, IEA based on CDK4 (Hsa)
- cdk6 (cyclin-dependent kinase 6): marker via orthology, IEA based on CDK6 (Hsa)
- cdkn2b (cyclin-dependent kinase inhibitor 2B): implicated via orthology, IEA based on CDKN2A (Hsa)
- chaf1b (chromatin assembly factor 1 subunit B): marker via orthology, IEA based on CHAF1B (Hsa)
- cpe (carboxypeptidase E): marker via orthology, IEA based on CPE (Hsa)
- cpeb1 (cytoplasmic polyadenylation element binding protein 1): implicated via orthology, IEA based on Cpeb1 (Rno)
- ctsb (cathepsin B): marker via orthology, IEA based on CTSB (Hsa)
- ctsh (cathepsin H): marker via orthology, IEA based on CTSH (Hsa)
- dmbt1l (deleted in malignant brain tumors 1 protein like): implicated via orthology, IEA based on DMBT1 (Hsa)
- e2f1 (E2F transcription factor 1): marker via orthology, IEA based on E2F1 (Hsa)
- egf (epidermal growth factor): implicated via orthology, IEA based on EGF (Hsa)
- enpp1 (ectonucleotide pyrophosphatase/phosphodiesterase 1): marker via orthology, IEA based on ENPP1 (Hsa)
- ezh2 (enhancer of zeste 2 polycomb repressive complex 2 subunit): implicated via orthology, IEA based on EZH2 (Hsa)
- fabp3 (fatty acid binding protein 3): marker via orthology, IEA based on FABP7 (Hsa)
- fxn (frataxin): implicated via orthology, IEA based on FXN (Hsa)
- hras (HRas proto-oncogene, GTPase): marker via orthology, IEA based on HRAS (Hsa)
- idh1 (isocitrate dehydrogenase 1 (NADP+)): implicated via orthology, IEA based on IDH1 (Hsa)
- il16 (interleukin 16): marker via orthology, IEA based on Il16 (Rno)
- kcnc2 (potassium channel, voltage gated Shaw related subfamily C, member 2): marker via orthology, IEA based on KCNC2 (Hsa)
- kdr (kinase insert domain receptor): implicated via orthology, IEA based on KDR (Hsa)
- kras (KRAS proto-oncogene, GTPase): marker via orthology, IEA based on KRAS (Hsa)
- l1cam (L1 cell adhesion molecule): marker via orthology, IEA based on L1CAM (Hsa)
- LOC101731804 (collagenase 3-like): marker via orthology, IEA based on MMP7 (Hsa)
- LOC116408605 (interstitial collagenase-like): marker via orthology, IEA based on MMP7 (Hsa)
- LOC116408897 (collagenase 3-like): marker via orthology, IEA based on MMP7 (Hsa)
- LOC116408899 (collagenase 3-like): marker via orthology, IEA based on MMP7 (Hsa)
- LOC116410964 (HEAT repeat-containing protein 1-like): marker via orthology, IEA based on HEATR1 (Hsa)
- lztr1 (leucine zipper like post translational regulator 1): implicated via orthology, IEA based on LZTR1 (Hsa)
- map1lc3a (microtubule associated protein 1 light chain 3 alpha): implicated via orthology, IEA based on MAP1LC3A (Hsa)
- mdm2 (MDM2 proto-oncogene): implicated via orthology, IEA based on MDM2 (Hsa)
- mgmt (O-6-methylguanine-DNA methyltransferase): implicated via orthology, IEA based on MGMT (Hsa)
- mmp2 (matrix metallopeptidase 2): marker via orthology, IEA based on MMP2 (Hsa)
- mmp7 (matrix metallopeptidase 7): marker via orthology, IEA based on MMP7 (Hsa)
- mmp9.2 (matrix metallopeptidase 9 gene 2): marker via orthology, IEA based on MMP9 (Hsa)
- ndrg4 (NDRG family member 4): marker via orthology, IEA based on NDRG4 (Hsa)
- nfkbia (NFKB inhibitor alpha): implicated via orthology, IEA based on NFKBIA (Hsa)
- nras (neuroblastoma RAS viral (v-ras) oncogene homolog): implicated via orthology, IEA based on NRAS (Hsa)
- pdgfb (platelet derived growth factor subunit B): implicated via orthology, IEA based on PDGFB (Hsa)
- pdgfrb (platelet-derived growth factor receptor, beta polypeptide): implicated via orthology, IEA based on PDGFRB (Hsa)
- pdpn (podoplanin): marker via orthology, IEA based on PDPN (Hsa)
- pik3cb (phosphatidylinositol-4,5-bisphosphate 3-kinase catalytic subunit beta): marker via orthology, IEA based on PIK3CB (Hsa) | implicated via orthology, IEA based on PIK3CB (Hsa)
- pole (polymerase (DNA directed), epsilon, catalytic subunit): implicated via orthology, IEA based on POL2 (Sce)
- ptgs1 (prostaglandin-endoperoxide synthase 1): marker via orthology, IEA based on Ptgs1 (Rno); IEA based on PTGS1 (Hsa)
- ptgs2 (prostaglandin-endoperoxide synthase 2): marker via orthology, IEA based on PTGS2 (Hsa); IEA based on Ptgs2 (Rno)
- ptn (pleiotrophin): marker via orthology, IEA based on PTN (Hsa)
- ptprb (protein tyrosine phosphatase, receptor type B): marker via orthology, IEA based on PTPRB (Hsa)
- rb1 (retinoblastoma 1): implicated via orthology, IEA based on RB1 (Hsa)
- rpl35a (ribosomal protein L35a): marker via orthology, IEA based on RPL35A (Hsa)
- rpl5 (ribosomal protein L5): implicated via orthology, IEA based on RPL5 (Hsa)
- slc7a5 (solute carrier family 7 member 5): marker via orthology, IEA based on SLC7A5 (Hsa)
- stat3 (signal transducer and activator of transcription 3 gene 1): marker via orthology, IEA based on STAT3 (Hsa)
- stat3.2 (signal transducer and activator of transcription 3, gene 2): marker via orthology, IEA based on STAT3 (Hsa)
- stat5b (signal transducer and activator of transcription 5B): marker via orthology, IEA based on STAT5A (Hsa)
- tnc (tenascin C): marker via orthology, IEA based on TNC (Hsa)
- tp53 (tumor protein p53): implicated via orthology, IEA based on Trp53 (Mmu)
- usp22 (ubiquitin specific peptidase 22): implicated via orthology, IEA based on UBP8 (Sce)
- xrcc1 (X-ray repair complementing defective repair in Chinese hamster cells 1): implicated via orthology, IEA based on XRCC1 (Hsa)

Further genes annotated to more specific terms (5):
eef2, eef2.2, lrrc32, ncam1, sufu

Disease: glioblastoma
A malignant astrocytoma characterized by the presence of small areas of necrotizing tissue that is surrounded by anaplastic cells as well as the presence of hyperplastic blood vessels, and that has material basis in abnormally proliferating cells derives from multiple cell types including astrocytes and oligondroctyes.
Identifier: DOID:3068
Synonyms: adult glioblastoma multiforme; GBM; glioblastoma multiforme; glioblastomas; grade IV adult astrocytic tumor; grade IV astrocytoma
Parent terms: is a malignant astrocytoma
Child terms with annotated genes: glioblastoma proneural subtype (1); gliosarcoma (2); brain glioblastoma multiforme (5)
